Organism: Drosophila melanogaster
Source: Alliance of Genome Resources disease annotations
Evidence codes: IEA electronic annotation

Associated genes (1):
- Nmdar2 (NMDA receptor 2): implicated via orthology, IEA based on GRIN2B (Hsa)

Disease: developmental and epileptic encephalopathy 27
A developmental and epileptic encephalopathy characterized by early onset seizures, delayed psychomotor development and intellectual disability with variable severity that has material basis in heterozygous mutation in the GRIN2B gene on chromosome 12p12.
Identifier: DOID:0080444
Synonyms: DEE27; early infantile epileptic encephalopathy 27; EIEE27
Parent terms: is a early infantile epileptic encephalopathy; is a autosomal dominant disease; is a developmental and epileptic encephalopathy
